# Clathrin adaptor complex, small chain

Organism: Homo sapiens
Source: Harmonizome dataset InterPro Predicted Protein Domain Annotations
Set type: protein domain
Association: protein-protein domain associations by sequence similarity to domain signatures
Measurement: association by computational motif search

Genes (7):
AP1S3, AP1S1, AP1S2, AP2S1, COPZ1, AP3S2, AP3S1

Link: https://www.ebi.ac.uk/interpro/entry/IPR000804
